protein kinase C inhibitor activity
Arabidopsis thaliana, Gene Ontology annotations

Binds to and stops, prevents or reduces the activity of protein kinase C, an enzyme which phosphorylates a protein.

Identifier: GO:0008426
Synonyms: diacylglycerol-activated phospholipid-dependent PKC inhibitor activity; diacylglycerol-activated phospholipid-dependent protein kinase C inhibitor activity; PKC inhibitor activity
Parent terms: is a protein serine/threonine kinase inhibitor activity
Aspect: molecular function
Evidence codes: IDA direct assay

Genes annotated directly (1):
- FUT11 (fucosyltransferase 11): enables, IDA PMID:41577690
